# tDNA binding

Organism: Nakaseomyces glabratus CBS 138
Source: Gene Ontology annotations
Aspect: molecular function
Evidence codes: IEA electronic annotation

Binding to DNA sequences encoding transfer RNA.

Genes annotated directly (1):
- CAGL0A02695g: enables, IEA

Identifier: GO:0071443
Parent terms: is a sequence-specific double-stranded DNA binding
